# hemoglobinopathy

Organism: Xenopus tropicalis
Source: Alliance of Genome Resources disease annotations
Evidence codes: IEA electronic annotation

A group of inherited disorders characterized by structural alterations within the hemoglobin molecule.

Associated genes (5):
- hbe1 (hemoglobin subunit epsilon 1): implicated via orthology, IEA based on HBB (Hsa)
- hbe1.2 (hemoglobin subunit epsilon gene 2): implicated via orthology, IEA based on HBB (Hsa)
- hbg2 (hemoglobin subunit gamma 2): implicated via orthology, IEA based on HBB (Hsa)
- LOC101735171 (hemoglobin subunit beta-2): implicated via orthology, IEA based on HBB (Hsa)
- XB5745823 (uncharacterized XB5745823): implicated via orthology, IEA based on HBB (Hsa)

Further genes annotated to more specific terms (90):
- mr1l (major histocompatibility complex, class I-related like)
- bcl11a (BCL11A, BAF complex component)
- hmox1 (heme oxygenase 1)
- tgfb1 (transforming growth factor beta 1)
- mhc1-uba12 (major histocompatibility complex, class 1, UB alpha chain, subfamily 12)
- LOC100497762 (complement C3)
- azgp1 (provisional) (alpha-2-glycoprotein 1, zinc-binding (provisional))
- mhc1-uba6 (major histocompatibility complex, class 1, UB alpha chain, subfamily 6, member 1)
- gstm1 (glutathione S-transferase mu 1)
- col1a1 (collagen, type I, alpha 1)
- cfb (complement factor B)
- LOC100492966 (A.superbus venom factor 1)
- alad (aminolevulinate dehydratase)
- cd40lg (CD40 ligand (TNF superfamily, member 5, hyper-IgM syndrome))
- lbr (lamin B receptor)
- LOC100491968 (complement C3)
- cyb5r2 (cytochrome b5 reductase 2)
- gpx1 (glutathione peroxidase 1)
- gata1 (GATA binding protein 1)
- cyb5r3 (cytochrome b5 reductase 3)
- gsr (glutathione reductase)
- vegfb (vascular endothelial growth factor B)
- tm7sf2 (transmembrane 7 superfamily member 2)
- vegfa (vascular endothelial growth factor A)
- LOC100497914 (complement C3)
- gch1 (GTP cyclohydrolase 1)
- f3 (coagulation factor III (thromboplastin, tissue factor))
- LOC100495918 (C-type natriuretic peptide 1)
- mhc1-uba13.3 (major histocompatibility complex, class 1, UB alpha chain, subfamily 13, member 3)
- cyb5a (cytochrome b5 type A (microsomal))
- LOC100492134 (complement C3)
- mhc1-uca (major histocompatibility complex, class 1, UC alpha chain)
- mthfr (methylenetetrahydrofolate reductase (NAD(P)H))
- mhc1-uba2.2 (major histocompatibility complex, class 1, UB alpha chain, subfamily 2, member 2)
- ppp1r15b (protein phosphatase 1 regulatory subunit 15B)
- tnf (tumor necrosis factor)
- mhc1-uba13.4 (major histocompatibility complex, class 1, UB alpha chain, subfamily 13, member 4)
- cttn (cortactin)
- LOC105946938 (interleukin-1 beta-like)
- tert (telomerase reverse transcriptase)
- cd36l (CD36 molecule (thrombospondin receptor)-like)
- mhc1-uba4 (major histocompatibility complex, class 1, UB alpha chain, subfamily 4)
- apob (apolipoprotein B)
- nos3 (nitric oxide synthase 3)
- hk1 (hexokinase 1)
- mhc1-uba7.6 (major histocompatibility complex, class 1, UB alpha chain, subfamily 7, member 6)
- hbs1l (HBS1 like translational GTPase)
- hba1 (hemoglobin subunit alpha 1)
- mhc2-dab (major histocompatibility complex, class II, DA beta)
- pon2 (paraoxonase 2)
- il1b (interleukin 1 beta)
- mhc1-uba14 (major histocompatibility complex, class 1, UB alpha chain, subfamily 14)
- c3 (complement C3)
- LOC101734099 (complement C3)
- apoe (apolipoprotein E)
- mdfic (MyoD family inhibitor domain containing)
- pecam1 (platelet and endothelial cell adhesion molecule 1)
- alb (albumin)
- il6 (interleukin 6)
- hmbs (hydroxymethylbilane synthase)
- ephb4 (EPH receptor B4)
- hamp (hepcidin 1)
- mhc1-uba7.5 (major histocompatibility complex, class 1, UB alpha chain, subfamily 7, member 5)
- mhc1-uba1.2 (major histocompatibility complex, class 1, UB alpha chain, subfamily 1, member 2)
- mhc1-uba15 (major histocompatibility complex, class 1, UB alpha chain, subfamily 15)
- atrx (ATRX chromatin remodeler)
- mhc1-uba16 (major histocompatibility complex, class 1, UB alpha chain, subfamily 16, member 1)
- mhc1-uba7.4 (major histocompatibility complex, class 1, UB alpha chain, subfamily 7, member 4)
- mhc1-uaa (major histocompatibility complex, class I, UA alpha chain)
- piezo1 (piezo-type mechanosensitive ion channel component 1)
- hbg1 (hemoglobin subunit gamma 1)
- mhc1-uba13.2 (major histocompatibility complex, class 1, UB alpha chain, subfamily 13, member 2)
- LOC100490728 (major histocompatibility complex class I-related gene protein-like)
- mhc1-uda (major histocompatibility complex, class 1, UD alpha chain)
- mhc1-uba13 (major histocompatibility complex, class 1, UB alpha chain, subfamily 13, member 1)
- ins (insulin)
- mhc1-uba7.2 (major histocompatibility complex, class 1, UB alpha chain, subfamily 7, member 2)
- LOC101734132 (Krueppel-like factor 1)
- mhc1-uba7.3 (major histocompatibility complex, class 1, UB alpha chain, subfamily 7, member 3)
- slc4a1 (solute carrier family 4 member 1 (Diego blood group))
- f2 (coagulation factor II, thrombin)
- gh2 (growth hormone 2)
- LOC108646250 (complement C3)
- mhc1-uba16.2 (major histocompatibility complex, class 1, UB alpha chain, subfamily 16 member 2)
- mhc1-uba5 (major histocompatibility complex, class 1, UB alpha chain, subfamily 5)
- gstt1 (glutathione S-transferase theta 1)
- sftpa (surfactant, pulmonary-associated protein A)
- cd36 (CD36 molecule (CD36 blood group))
- mbl2 (mannose binding lectin 2)
- mhc1-uba16.3 (major histocompatibility complex, class 1, UB alpha chain, subfamily 16, member 3)

Identifier: DOID:2860
Synonyms: hemoglobinopathies
Parent terms: is a congenital hemolytic anemia
Child terms with annotated genes: sickle cell disease (44); thalassemia (63); methemoglobinemia (9); hemoglobin C disease (5)
